Set: PMC3236512__F2
Species: Homo sapiens
Database: Harmonizome dataset PFOCR Pathway Figure Associations 2023
Description: Effect of FXR activation on triglyceride and cholesterol metabolism in the liver (Pathway Figure Optical Character Recognition, )
Study: PMC3236512
Link: https://pfocr.wikipathways.org/figures/PMC3236512__F2.html
Set type: pathway

Genes (13):
ABCG5, ABCG8, APOB, APOC2, HMGCR, LDLR, LPL, PCSK9, PPARA, SCP2, TG, TGFA, VLDLR
